microRNA set: neurotransmitter uptake
Species: Mus musculus
Database: miEAA, miRPathDB GO Biological process mature

microRNAs (5):
mmu-miR-471-3p, mmu-miR-1983, mmu-miR-3097-5p, mmu-miR-412-3p, mmu-miR-1b-3p
